palmitoyltransferase complex
Homo sapiens, Harmonizome dataset GO Cellular Component Annotations 2025

A protein complex with palmitoyltransferase activity. (Gene Ontology, GO_0002178)

Link: http://amigo.geneontology.org/amigo/term/GO:0002178
Set type: cellular component
Association: gene-cellular component associations from curated gene annotations
Measurement: association by literature curation

Genes (11):
GOLGA7 GOLGA7B ORMDL1 ORMDL2 ORMDL3 SPTLC1 SPTLC2 SPTLC3 SPTSSA SPTSSB ZDHHC9
